Phagolysosome
Homo sapiens, Enrichr library Jensen COMPARTMENTS

Set type: proteins located in a subcellular compartment
Resource: http://compartments.jensenlab.org/

Genes (199):
18S, ACP2, ADSL, AGFG1, AKAP13, AKR1C2, ALB, ALG13, ANXA2, ANXA6, AP3B1, APEH, APOE, AQR, ARHGEF16, ARL5B, ATP11A, ATP12A, ATP4A, AZU1, BCKDHA, BEAN1, BECN1, BPI, C3,
C3W5P5, CALM1, CALM2, CALM3, CAMP, CAPN7, CARD9, CASP1, CCL4, CD160, CD1B, CD1C, CD1E, CD209, CD4, CD40, CD55, CD63, CD68, CD86, CD8A, CDC42EP3, CEACAM8, CERK, CFAP126,
CFTR, CHRM3, CLC, CLEC7A, CNTN3, CORO1A, CR1, CTSB, CTSC, CTSD, CTSF, CTSG, CTSL, CTSS, CXCL1, CYBB, DDX41, DECR1, DPEP1, DPP7, DRG1, EDA, EEA1, ELF2, ESX1,
FCGR1A, FCGR2A, FLOT1, FXYD1, GNL2, GPR83, GTF3C2, GTPBP4, GULP1, GZMH, HAAO, HACL1, HAUS3, HAVCR1, HCK, HLA-DMA, HSA-MIR-142-3P, HSA-MIR-30A-3P, HSA-MIR-324-3P, HSA-MIR-3619-5P, HTRA1, IL10, IL18, IL1B, IL4,
IL6, ITGAM, ITGAX, KCNQ1OT1, KRT83, LAMP1, LAMP2, LAP3, LGMN, LMLN, LPO, LTB, LYZ, M6PR, MAP3K11, MCOLN1, MEFV, MICALL1, MORN2, MPO, NADK, NDUFA6, NLRC4, NLRP3, NOS2,
NR2C2, NRDC, P3H2, PDE6B, PGM1, PI3, PIGB, PIK3C3, PIKFYVE, PLEKHM1, PPA2, PPARGC1B, PTBP1, PTBP2, PTPN6, PVR, PYCARD, RAB11A, RAB11FIP4, RAB14, RAB20, RAB22A, RAB24, RAB31, RAB32,
RAB34, RAB43, RAB5A, RAB5B, RAB7A, RAC2, RAP2B, RAPGEF3, REEP5, RHO, RILP, RUBCN, S100A9, SENP8, SERPINA3, SLAMF1, SLC11A1, SLC11A2, SLC34A1, SLC40A1, SMPD1, SMPD2, SNF8, STX6, SULT1A2,
SYK, SYTL1, TF, TFRC, TG, THOC2, TIMD4, TLR2, TLR4, TLR9, TMEM245, TMPRSS13, TNF, TRAF3IP2, UTY, VAMP3, VAMP8, VARS1, VCX, VPS16, VPS33B, VTI1B, WDR11, WDR83
